# cellular response to nerve growth factor stimulus (GO:1990090)

Organism: Rattus norvegicus
Source: miEAA, GO Annotations indirect mature

microRNAs (26):
- rno-let-7d-5p
- rno-miR-10b-5p
- rno-miR-124-3p
- rno-miR-132-3p
- rno-miR-134-5p
- rno-miR-141-3p
- rno-miR-144-3p
- rno-miR-181a-5p
- rno-miR-195-5p
- rno-miR-206-3p
- rno-miR-21-3p
- rno-miR-21-5p
- rno-miR-212-3p
- rno-miR-214-3p
- rno-miR-216a-5p
- rno-miR-221-3p
- rno-miR-222-3p
- rno-miR-24-3p
- rno-miR-26a-5p
- rno-miR-26b-5p
- rno-miR-351-5p
- rno-miR-376b-5p
- rno-miR-378a-3p
- rno-miR-378a-5p
- rno-miR-7a-5p
- rno-miR-7b
